Organism: Homo sapiens
Source: Enrichr library Jensen DISEASES
Set type: genes associated with a disease
Resource: http://diseases.jensenlab.org/

Genes (11):
- ZFAT (zinc finger and AT-hook domain containing)
- RIMS2 (regulating synaptic membrane exocytosis 2)
- MX2 (MX dynamin like GTPase 2)
- CLNK (cytokine dependent hematopoietic cell linker)
- IYD (iodotyrosine deiodinase)
- ATP6AP1 (ATPase H+ transporting accessory protein 1)
- ZNF17 (zinc finger protein 17)
- NCAPG (non-SMC condensin I complex subunit G)
- LCORL (ligand dependent nuclear receptor corepressor like)
- BET1 (Bet1 golgi vesicular membrane trafficking protein)
- FOXD1 (forkhead box D1)

Gene set: Croup
